Transcription factor: ZBTB5 (zinc finger and BTB domain containing 5)
Species: Homo sapiens
Database: TFLink, small- and large-scale evidence

Targets (435):
CD99L2, FAM162A, SNX12, PKMYT1, PDCD10, C2CD2L, NUP58, TIMM17A, NIP7, RPN2, GIPC1, TCTN1, TMEM191B, STT3A, GFY, MCCC2, SERPINI1, C21orf91, HES1, SUN2, C17orf58, TRIM33, CSTF1, LCNL1, CASP6,
ETFDH, SPSB3, CTDSP1, UGT8, TMEM116, MAPRE1, DCAKD, BMAL1, TIMM22, YBX1, RRM2, ZNF792, APOL4, ZNF7, SEPTIN9, TIGD6, UBE2B, TARDBP, RPUSD1, ZSWIM7, SFSWAP, PAXIP1, CTR9, LDLRAD2, MDH1,
UNKL, CPSF2, TIGD5, ATRN, PPDPF, MTG2, SLC1A4, WNK4, NME4, NHLRC2, EMC9, ALOXE3, ATG10, RBMXL1, RNF43, ZHX1-C8orf76, WDPCP, HSPE1-MOB4, BRPF1, DENND2C, GFOD2, TXNDC12, HGH1, FNTA, NLGN2,
NFIX, SLC2A8, TSEN34, BICC1, KNL1, MEN1, RAET1L, DNAAF5, MED13, STAP2, VPS37C, ANKRD13A, EBF1, CCDC157, LYST, BRSK1, CELF1, DISP3, PTDSS1, ENOSF1, ATP6V0A2, DGAT2, RNASEK, STRN, DHCR24,
PPP1R13L, NAPRT, NDUFB7, CEP44, SLC39A8, DCAF4, RAB28, RPS17, HDDC2, UQCC5, CLHC1, TDP2, EXD1, ZNF300, BCL6, GSTO2, WRAP53, ASH1L, DNAJB5, NRSN2, PDK3, RNF24, RAB3IL1, FERRY3, C14orf119,
TMEM191C, KIAA1586, OGG1, LGR4, AAMP, ZAR1L, FRAT1, RNASEK-C17orf49, FBXO36, NDUFB1, SCOC, PRKCI, TESC, CRADD, SKOR2, RGCC, NUCKS1, TXNIP, SSX2IP, QPCTL, ZNF43, MAP3K7, PLEKHM3, MAOA, PPM1B,
GTPBP3, YY1AP1, MAT2A, HNRNPUL1, MED16, CDKL3, MCUR1, TTLL4, IL36RN, ZYX, ESCO2, TRAPPC9, RAD51AP1, MECOM, SKIL, SKA2, MED15, GDPGP1, SDHD, PIP5KL1, SPATA24, TMEM102, ATAD2, ELL2, TTC19,
FGF13, ACTL6B, RUNX1T1, SETD1A, MROH8, SPATS2, ZNRF2, CNOT3, GSK3B, ADGRB2, EVI5, MAP1LC3B, NT5DC2, GNAS, CDCA7L, ANKRD27, H1-10, MAPKAPK3, DCLRE1A, ZSCAN30, NUCB1, IMP4, CEP170B, PRSS16, FBXO8,
PODXL, FST, PIAS1, ARL4A, TPRKB, HSPD1, FOS, TESMIN, ZNF548, ASB6, KBTBD8, DPF1, MPND, EFHB, MTR, SCN1B, CPLX1, BMS1, HARBI1, GDF15, PKIA, KYAT3, JMJD1C, SLC26A4, PRR36,
ARL1, MMP15, POLR1G, SEMA6A, AP1G1, BAIAP3, ATP8A1, CUL7, FOXA1, PSMC3, NDUFS3, ATG101, KCNAB2, COG8, MBOAT7, IST1, PNPO, TOMM20L, TAL1, STX3, VMA22, TOLLIP, PNMT, TRIP12, SNX8,
CEP95, MSLNL, AHI1, PNKD, ARF4, TTYH1, ULBP2, OS9, ZNF821, RITA1, PRTFDC1, SLC7A8, FAM193B, WASL, CCDC187, CFAP221, RGS9BP, TSSC4, ANO8, ALDH4A1, ATG13, TMEM64, EHBP1, DAP3, TLE3,
CASP3, BTF3L4, TRPV2, UBE2I, TMEM121B, ANXA6, DDX56, TSNARE1, RASGRP4, OXR1, NUBP2, KMT2A, MTERF3, SIGIRR, SMARCE1, PAQR4, CISH, ASCC2, ARHGAP9, MFHAS1, THEM6, RPS27A, CYP27B1, ZNF76, CIC,
CHTF18, TST, BRCA2, AURKA, SUPT5H, PRR11, ERP29, CDKN1A, DDX5, ART5, BCL2L11, BCCIP, GID4, C6orf62, UROS, VCF2, ACP5, GYG1, TMEM260, NBN, PPP1R3F, SPG7, EEF1D, NUP43, CSPP1,
MIX23, SIN3B, RMDN2, COPS5, HMGXB3, FBXO33, ABHD14B, ZBTB35, SPINDOC, BHLHE40, RIMBP3, MTCP1, GNG5, UNC13D, HSPE1, FUS, DUSP5, TBX1, ZNF583, PRSS12, RIC8B, PEMT, NOM1, COMMD5, H3C1,
PTPMT1, MYO10, NRG2, MYL12B, PVALEF, ABR, PKN1, TCP11L2, S100A11, ZHX1, FAM131A, TTLL7, DVL3, ZCCHC24, ALAD, PRIMPOL, EIF3B, PRR14, SLC35E2A, MPST, SLC17A7, SP5, CDON, DCBLD2, KIAA1958,
FKBP4, CACNA1A, ZNF57, DPP9, ZNF596, ARFGEF2, GALK1, MEMO1, PTPDC1, FBXO31, ATXN2, TBC1D5, PNPLA3, NEK2, SLC27A1, PPP1R37, RPS16, SCARB1, ZNF143, KLK8, MTHFR, CHAC1, RUNX1, STPG1, PIK3R3,
GDF11, CMC2, CENPN, NOCT, GMPPB, WDR82, H4C1, NICN1, DDX54, ASAH2B, NFATC3, C4orf46, KLF6, KATNA1, CHP1, SLIRP-OT1, PSIP1, WDR45, NCOA7, AGRN, BCAR3, NOX5, ZC3H7A, LASP1, RAC2,
GSDMA, SACM1L, PCGF3, STARD4, TENT4A, ADGRG1, SNRPD2, CLSTN1, FLOT1, SMIM36
